# possibly

Organism: Homo sapiens
Source: Harmonizome dataset GeneRIF Biological Term Annotations
Set type: biological term
Association: gene-biological term associations from literature-supported statements describing functions of genes
Measurement: association by literature curation

Genes (1255):
ITGAM, TLR3, NME1, CFH, PGR, ARHGEF2, CA12, GHRL, CRYGD, NGB, EPM2A, ARAF, PLA2G4A, ASPM, MAPK3, SLC19A1, ALOX5, TBCK, SDCBP, LILRA5, PPP4C, ABCB1, MAPK9, CLNS1A, CHGA,
RUNX3, MUTYH, SBF2, PKN3, MC4R, F5, MASP2, TYROBP, MTHFR, SPAG9, CDC73, TMEM102, YBX1, DDX20, ERCC6, NR0B1, NR4A2, TTPA, TBXA2R, GOLGA2, NCAM1, SP1, CDKN1A, MEFV, ERBB2,
CD52, IL18, RNU6-1, NTF3, DDIT4, RALA, ESRRB, PRKCB, ITGA5, IL1RN, ITGB1, DDR1, EVI5, XIAP, CDH1, YWHAZ, SLC30A8, S100B, SUV39H1, NHEJ1, ZMIZ2, GJC3, DICER1, MAP4K4, TERF2,
BBC3, HES1, MED28, OLR1, PRKAB1, CXCL8, SREBF2, MBNL1, FASN, DROSHA, MGAT5, NEIL1, UBE3B, PTTG1, LRIG2, NCAPD2, KEAP1, CMA1, FAS, MX1, PKM, FLII, ALDH2, ERAP2, NGFR,
MMP3, NAT2, SH3GL1, SPG11, BAG3, CD209, MT-TI, GCG, AQP3, DEFB4A, ZEB1, PLAU, CCR6, MIR15A, NPY, PEAK1, NANOS1, PAPPA, SCNN1A, GRB10, SULT2A1, MSN, FGFR3, SPINT2, DEK,
BIRC5, MLLT3, METTL13, SDK1, CSNK2A1, SPARCL1, IRS2, GATA5, RAB31, DISC1, CXCL5, LTF, ZFPM1, TRIB3, SCAF1, LMO1, KIT, CMKLR1, CALCA, HMGB1, BTK, NQO1, FKBP5, CDK2, IFNGR1,
NRP2, CIAPIN1, ST6GAL1, CUL3, TGM2, CD36, KLF8, PRKACB, TNXB, LIF, PTEN, DVL3, SH3TC2, BRIP1, MYRIP, KDM1A, HSPD1, FYN, ASH2L, ARID1A, RAP1GAP, PRKDC, DAO, IL13RA2, SNCA,
NAMPT, CALM1, NR3C2, AHSG, CUL5, CGA, VPS13A, GRINA, FGFR4, F11R, COMT, PALLD, BMAL1, FLT4, TLR4, PIK3R1, PROM1, AGTR1, HNRNPD, SELPLG, TES, HMOX1, TRAPPC9, HSPB2, SYK,
CTLA4, STC1, RCBTB2, TMEM47, HTATIP2, HHIP, FLT1, SMAD2, AICDA, MAX, TPMT, FCGR2A, PRLR, SCN5A, RBP1, STAU1, VKORC1, SLC40A1, H4C16, PTPRJ, NEWENTRY, NGF, SIRT1, KCNA5, PPARG,
CHRNA5, CDKAL1, CYP2A6, NRCAM, TENT2, ACKR1, PKP2, EIF3E, ABCA1, AASDH, LEPR, RTN4, GGT2P, SLC2A1, CDC25B, PHB2, STAT5A, DRD2, ROCK2, TRH, FHIT, HSPB6, RAB11A, NKX2-5, RBP4,
CLASP1, TLR2, JUN, NTRK2, SRSF1, SATB1, TAGLN, APEX1, HSPA2, FSHB, LGI1, DDX6, LAMC2, PSMC1, HSPA1A, PNMT, APOD, ANGPT2, ACACA, CCNE1, FSHR, DKK1, FCRL5, ERCC2, PFN1,
WASF2, TNFSF13B, AKAP8L, EPAS1, KCNQ3, KISS1R, SHC3, SOD3, POGLUT1, SLC18A2, ADIPOR1, PPP2R5E, PROC, VSNL1, PUM2, PTP4A1, HSP90B1, PLG, HMGA2, MTSS1, AGO1, BNIP2, MMP9, BRCA1, TP63,
CTAG2, PTK2B, COPS5, BOLL, CKS1B, PRKCE, DIO1, LGALS3, ABCC4, ADAMTS1, C19orf33, CDKN2B, DSP, SCNN1D, HPSE, TNFSF11, NDRG4, JAK1, HSPE1, GATA3, KDR, SLC2A4, LMNA, CYP2D6, KCNJ2,
AGER, IL23R, FZD4, CTNND1, MIR34C, PDE8B, FASLG, RHOC, DPP4, CYCS, CDKN2B-AS1, CXCR4, NR5A1, DCLRE1C, BANF1, CLIP1, KRT19, SOX7, PRKAA1, HLA-DQB1, PIGF, IL15, DRD4, DLC1, ZBTB33,
MTOR, PAH, MME, GSN, LTB4R2, DIRAS3, FOXO1, TNF, BAD, MCL1, TNFRSF11B, SMAD7, FIS1, NCOA3, GSTM1, LRG1, MYD88, PPRC1, RBM28, CASP9, HLA-E, ACHE, ARHGAP35, LEP, MOG,
APOA5, FOXM1, CYP2C8, TRPV4, PARP1, IGH, GDF15, KISS1, GABRB2, SELENOS, VCAM1, UBE3A, SNRPN, CXCL14, SMAD4, BMI1, IL10, F3, HSF1, CDH2, CAT, SELL, ANAPC7, SOX2, SLAMF6,
CYP2A13, SH3KBP1, FGF2, ADRM1, LHCGR, MYC, PADI4, ANGPT1, ACTA2, MLLT6, ANPEP, PTX3, MUC2, PIK3CA, TBP, SKIL, IL24, AKT1, PPP1R9B, REN, CACNA1D, P2RY1, PSEN1, AXIN2, MIR34B,
MGST1, DNAJC6, MAP2, LOX, RALB, DCAF4, PALB2, PLK1, OIT3, HLA-DRB1, ASAP3, SMAD1, FXYD5, IL6R, HSPB1, RB1, ERVW-1, KHDRBS1, SLC16A1, COMMD1, ADM, APOE, NBN, GTF2A1, GRIK2,
CALR, AQP5, HGF, CCL20, PLAGL1, ALK, ZFP36, NOD1, OCLN, SOX9, IGF1R, TGFB1I1, BDNF, IGF2, TNFRSF25, MGAT1, HAMP, PPIA, CCL18, C4B, YWHAE, GABBR1, CDX2, KCNH2, GPX1,
SNAI1, LTK, URI1, ESRRA, CXCL16, MPO, NONO, CYP1B1, TMEM207, ESR1, GGT7, TAS2R38, SLCO1B1, SERPINE1, CLOCK, BCL2, IL31, NOTCH4, DVL2, DLG4, PTPN1, CSNK1E, NOTCH1, BCAR1, SLC6A6,
BECN1, H2AX, NR3C1, CLASP2, VDR, AP5B1, SFN, LCK, TRIM5, NTRK1, THBS1, RELA, PRDX2, TRIM25, MIR920, H3-3A, EDNRA, SRD5A2, CXCL12, IFRD1, CDK1, EIF5A, ANXA11, NFKBIA, PRPS1,
APC, LIPC, MIR486-1, CREBBP, RHOA, CD40, FCER2, MSX2, POMC, MIR1246, STAT1, BCR, PIF1, ELN, PLIN3, SIRT3, IL1R1, B3GAT2, COL2A1, HP, ADORA2B, LACRT, GP6, NSD2, CLIC4,
JMJD6, ADIPOR2, MYCL, GSK3B, GAS7, RGS9, CD4, ATF2, FBN1, CEMIP, FOXP3, SIX1, HCFC1, ACP5, IL7, VWF, PCLO, AKAP9, NFATC1, MKI67, FGD1, IL5, LCN2, IL4, AURKB,
DNMT3A, PLAT, IGFBP2, SMARCA2, HSPA4, TARDBP, MYCN, HTRA1, GATA1, TRPV1, CCND1, TSC1, ELANE, SPG21, PANK2, NPW, MAP2K4, COL1A2, GRIK1, HNRNPK, KCNJ10, ADAM33, SIGLEC1, UCP1, CST3,
EYA4, ADCY7, APOA1, CPB2, PRKACA, KMT5A, SEMA4D, TNFRSF11A, ADH1C, WWOX, ST2, LYPD3, C1QTNF6, CEBPA, PARK7, JAKMIP1, MDM2, BCL6, TFB2M, VEGFA, TOP1, KCNK9, KIR2DL1, ARPC2, POLL,
SOD1, CHUK, PSME4, NOS3, PYY, SOD2, LIFR, CD55, PTBP1, DRD3, COL4A4, GOLGA7, AQP4, F2, FOXA2, IL18BP, SMAD3, SRRM4, HNRNPC, LAMA3, FN3K, CYP2C19, FLT3, INS, HOXC13,
CHRNA2, PGK1, MTRR, COL4A1, PPARGC1A, ABCG2, FMO3, CDC42, KRAS, SPINT1, DKK3, TRPS1, RLN2, MIR221, TAP1, PRKAA2, CXCL1, KCNQ1, COL1A1, TNFRSF8, ABCG8, VASP, HINT2, TNFSF13, RIPK1,
SST, MT-TQ, PFKFB4, PTK2, NOB1, PRKCA, MIR9-1, CFLAR, LPA, ZFYVE27, CAV1, WWC1, ALDH16A1, CD44, LIG1, PNPLA3, CD69, EZR, ITGA2B, ALS2, TOR1A, YY1, PRKN, IFIH1, NIPSNAP1,
MIR122, CTTN, LIMK1, AKR1E2, TNFRSF1A, C4BPA, SCNN1G, ADORA1, HK2, EWSR1, EXOSC9, ELP1, MAP3K4, PKD2L1, DAB1, CA9, ADORA2A, NR1H2, BIRC2, SASH1, NREP, MMP8, SERPINF1, TNFRSF1B, PFKFB3,
SLC22A6, GRN, AKR1B10, PTHLH, JUNB, MAPK1, SLC7A5, ESPL1, TNS4, TCF4, ALOX15, TRAF6, CAPG, ARHGDIA, PHB1, ABCG5, LCAT, IRF9, AXL, FTSJ1, NFKB2, ZNF469, PDPN, ELMO3, CA4,
PAX6, LASP1, NFE2L2, NIPAL4, CYP17A1, EGLN2, LAMC1, GGCT, IL6, PLAG1, ROCK1, CD40LG, GSDMA, TREM2, CTSG, ACKR3, EDN1, OLFM4, POU5F1, CTDSP1, AQP2, SH3GLB1, RACK1, RUNX1, CCK,
MIR34A, EPHA4, FGF23, TFRC, AGO2, CEACAM8, KCNN4, SFTPA1, MBL2, B4GALT1, IFNB1, CDKN1B, IL33, CYP19A1, AR, MAD2L1, AIF1, HTR2A, MS4A1, ATG16L1, DNMT3B, ARHGAP32, MYO6, ITGB3, GAB2,
S100A9, IRAK1, FYB1, YWHAQ, FAM124B, GHR, CARTPT, BGN, NEFL, MAPK8, HLA-G, RELB, BMP7, REST, ZMIZ1, ICAM1, CCL5, CAP2, C3, GDF2, RNF8, NR1H3, IFNG, FBLN5, KLRK1,
MAP3K8, MIF, ITGA2, EEF1A2, BAP1, A4GALT, RARRES2, ADIPOQ, CBL, ASPH, AIRE, ANXA2, PRICKLE1, SPAST, ERAP1, HLA-DRB3, TAC1, STMN3, AMH, NUP210, ARHGEF11, MYOC, KAT2B, GOLGA3, RPS6KB1,
RBBP6, KRT5, ADH5, ASAH1, LDLRAP1, CCKBR, NLRP3, MIR200C, TOPORS, MDM4, EIF4EBP1, CENPW, CYP27B1, PRDX3, SLC25A39, CETP, NPC1L1, ADH1B, OPRD1, CASP1, FTO, ITGA3, LPL, RBM42, GAD2,
NOS2, IL17A, COMP, HOXB7, CCNA2, ACTR3, HFE, TNFSF15, MMP26, SETP14, ONECUT1, KCNN3, BTRC, KCNQ1OT1, DOT1L, CD14, USF1, CAMKMT, MIR31, SPINK7, COIL, MET, PRDM1, DCC, RAC1,
HLA-A, EDARADD, F11, FUT3, VIM, PPP1R1B, CCR5, CIB1, ELOVL1, MTCH2, RBP3, IL12B, TFAP2A, ITPR1, CHGB, SELENBP1, TICAM2, F2RL1, CCDC6, FGFR2, SRC, JAK2, SLURP1, ERCC1, PRF1,
SMCHD1, APOBEC3G, CTNNB1, NFKB1, STAT3, USP37, AGT, GH1, USP7, STX18, UBE2K, IMPA2, CXCR3, BRCA2, SPP1, PLAUR, ATP6AP2, FN3KRP, TPH1, SLC1A3, TERT, CALB1, EYS, YAP1, POLR2A,
HBD, E4F1, CRP, EGFR, IL13, RNF213, DLL1, IL1B, GNAQ, ADAM10, EGR1, PTCH1, CYBA, HSP90AA1, SAA@, FLG, ATP7A, HSPBP1, LAMB2, GPR39, MC1R, SCD, LGALS1, PCSK6, GNAS,
GSTM3, UCP3, TRAF1, HAVCR2, GUCY2D, GJB1, MGMT, TIMP2, SMARCA4, CHEK1, ZFYVE26, MAPRE2, APP, CLEC1B, CYP3A4, CKAP2, CYBB, BAALC, CCL3, RMND1, ACVR2A, IGF1, SLC2A2, MYB, KLHL21,
BACE1, CDKN2A, MYO5A, MAGI1, NAT1, STIP1, CTNNA1, DMD, PRKD1, FGFBP1, RDX, TF, WNT5A, PROK2, FN1, UGT1A, MFN2, DCT, IFNA2, ABL1, GSTT1, ADRA2A, PTGDS, HMGCR, MAT2A,
CACNA1C, COL23A1, GLI1, EGF, CENPF, ATP2C2, CTBP1, SRFBP1, TPM1, ALDH1A3, NASP, CDH3, SLC16A7, BMPR1A, BCL11A, STUB1, IDO1, ACE, GRPR, EPO, PDPK1, ANXA1, ZIC3, LSAMP, FGF7,
CCL17, PDCD6IP, TNFRSF14, TFB1M, RELN, PEX11B, TP53BP1, OSBPL2, MIR150, LRRK2, TEK, CHRNB4, ELAVL1, SLC44A2, ESR2, OSTF1, CA2, KRT7, ADAM17, PEBP1, CENPA, SH2D1B, MLH1, NPR2, SOX10,
SERPINA1, P2RY11, XRCC1, RETN, TIMP4, NEDD4L, ACE2, FOXO4, TTR, TRPV6, FADD, BST2, LOXL2, MIR144, RASSF1, HPGD, SLC17A3, SLC6A14, PDGFRA, FABP3, MT-ATP6, UCP2, KLF10, ILK, EIF6,
PTGS2, PIAS2, SOCS3, PRNP, HIF1A, BIRC7, REV1, MAPK14, CXCL9, SLC6A4, ATM, SOAT1, PUS10, SNX3, TMBIM6, IFNA1, B2M, MAPT, SYNGAP1, CREB1, CDC20, ADAMTS15, LRP5, GHRHR, ECT2,
CCN1, LRP6, MIR223, RUNX2, PRAF2, FOXO3, KRT8, IGFBP1, FBXW7, IGFBP3, MEIS1, NRP1, HPN, F10, BIRC8, COL4A3, F7, CCAR2, LIG4, UTS2B, ABCA4, RNASE2, SGSM3, TRAP1, DNM2,
RGR, IL20, ABCC2, TP73, TP53, KCNQ2, MIR143, CARM1, SLC6A3, HBB, SERPINB5, WFDC2, PLEC, STH, RET, EED, ADRB3, PRKCD, UNG, DTNBP1, NR1I3, STEAP1, PPARA, SMAD5, NOTCH2,
LAMB3, KCTD8, RORB, CHRNA3, CCL22, RNU6-6P, UBQLN1, AJAP1, HSPA5, GADD45GIP1, FURIN, DSCAM, ALPK2, CD72, GYG1, FCGR2B, GNB5, ABCB5, CASP8, PAX2, ANKRD6, BMP2, RYR1, LTB4R, IL18R1,
NOS1, PIAS3, SELE, HLA-DPB1, ADD2, DFFA, DACH1, OPA1, AIFM1, PLP1, KITLG, LAT2, WAPL, CYP11B2, ITPR2, INSR, CCL2, CXCL10, CCN2, ZEB2, CXCL17, ATP2B4, TGFA, NFKBIE, TDG,
CTSD, ALDH1A1, ANXA6, LILRB1, LDLR, TNFSF10, HAX1, MYO10, TCF7L2, RAB27B, TBX21, TNFAIP3, ZBTB32, BRAF, KL, ING4, SREBF1, FOXD4, CFTR, KMT2A, GSTP1, P2RY2, PARL, MCF2, PON1,
TGFB1, MIR222, CSNK2B, GIP, CASP2
